Organism: Gallus gallus
Source: miRDB v6.0
Method: targets predicted by MirTarget, scored from 50 to 100; a score above 80 is most likely real

Predicted targets, score 80 to 90 (62):
ACVR2A, ALCAM, ANK1, ATRX, AUTS2, BICD1, BOLL, C2orf69, CASP18, CDK8, CEP135, CNKSR3, COL9A2, COPS7A, CRKL, CUX1, DENND4C, DERA, DSG4, EEA1, ELAVL2, FUT9, GFPT1, GIPC2, GNB1,
IGDCC3, IKZF5, ITPK1, KLF6, KSR1, LRP2, MAD2L1BP, MAP3K1, MBD3, MGAT2, MSL2, NOVA1, PAK2, PLPP5, PPP1R3B, PRIM2, RBMS1, RNF38, RRAS, SEPTIN8, SGCD, SHPRH, SLC35G2, SMC3, SNAP23,
SNX8, SYP, TDRP, THSD7A, TMEM135, TMEM38B, TNFRSF1B, TTLL1, USP54, VSTM2A, XRCC5, ZBTB43

Predicted targets, score 90 to 100 (21):
HECTD2, COPB1, GABRA1, RPS6KA3, PRDM11, SAMD9L, NFIB, SPPL2A, BMPR1B, OSBPL3, ZDHHC15, MBNL3, FAS, PAIP2B, C2orf76, TMEM59, HMGN4, AP3B1, PRKAA2, EPCAM, ARHGAP10

Transcript models since retired from RefSeq, score 80 or more (59):
NM_204265, XM_004938021, XM_004941066, XM_004942764, XM_015276152, XM_015276677, XM_015278245, XM_015278246, XM_015278247, XM_015278248, XM_015278249, XM_015278253, XM_015278254, XM_015278255, XM_015278650, XM_015280077, XM_015280079, XM_015280081, XM_015280082, XM_015280196, XM_015280480, XM_015280736, XM_015281831, XM_015281832, XM_015281833,
XM_015281836, XM_015281838, XM_015282878, XM_015283076, XM_015284251, XM_015284667, XM_015287191, XM_015287192, XM_015287193, XM_015288356, XM_015288597, XM_015289626, XM_015290041, XM_015291310, XM_015291337, XM_015291338, XM_015291339, XM_015291340, XM_015291342, XM_015293637, XM_015293738, XM_015293739, XM_015293903, XM_015293904, XM_015293906,
XM_015293910, XM_015294110, XM_015294111, XM_015294113, XM_015294344, XM_015295632, XM_015295634, XM_015295638, XM_015295639

microRNA: gga-miR-132b-3p
